Organism: Homo sapiens
Source: DisGeNET, all sources
Class: Disease or Syndrome

Score 0.3 or more (1):
- CGA (glycoprotein hormones, alpha polypeptide)

Score 0.1 to 0.3 (1):
MRAP

Score below 0.1, mostly text-mined (7):
- NR5A1 (nuclear receptor subfamily 5 group A member 1)
- MC2R (melanocortin 2 receptor)
- PBX1 (PBX homeobox 1)
- POMC (proopiomelanocortin)
- SDHB (succinate dehydrogenase complex iron sulfur subunit B)
- TPO (thyroid peroxidase)
- CITED2 (Cbp/p300 interacting transactivator with ED-rich tail 2)

Disease: Adrenal Gland Diseases
UMLS: C0001621
